Disease: spermatogenic failure 101
Species: Homo sapiens
Database: Rat Genome Database disease ontology annotations
Description: A spermatogenic failure characterized by male infertility due to nonobstructive azoospermia that has material basis in homozygous or compound heterozygous mutation in the ATG4D gene on chromosome 19p13.
Identifier: DOID:0070730
Synonyms: SPGF101
Parent terms: is a autosomal recessive disease; is a spermatogenic failure
Evidence codes: IAGP association of genotype and phenotype

Genes annotated directly (1):
- ATG4D (autophagy related 4D cysteine peptidase): IAGP from ClinVar; IAGP from OMIM
